TG(14:1(9Z)/22:5(4Z,7Z,10Z,13Z,16Z)/22:5(7Z,10Z,13Z,16Z,19Z))
Homo sapiens, Harmonizome dataset HMDB Metabolites of Enzymes

Link: http://www.hmdb.ca/metabolites/HMDB48250
Set type: metabolite
Association: protein-metabolite associations by manual literature curation
Measurement: association by literature curation

Genes (34):
- LIPE (lipase E, hormone sensitive type)
- APOC3 (apolipoprotein C3)
- SLC27A1 (solute carrier family 27 member 1)
- APOA5 (apolipoprotein A5)
- PNPLA3 (patatin like domain 3, 1-acylglycerol-3-phosphate O-acyltransferase)
- DGAT1 (diacylglycerol O-acyltransferase 1)
- CPT1B (carnitine palmitoyltransferase 1B)
- DGAT2 (diacylglycerol O-acyltransferase 2)
- LIPF (lipase F, gastric type)
- APOB (apolipoprotein B)
- LIPA (lipase A, lysosomal acid type)
- APOE (apolipoprotein E)
- PLB1 (phospholipase B1)
- CPT1A (carnitine palmitoyltransferase 1A)
- CETP (cholesteryl ester transfer protein)
- MTTP (microsomal triglyceride transfer protein)
- PNLIPRP1 (pancreatic lipase related protein 1)
- MOGAT2 (monoacylglycerol O-acyltransferase 2)
- MOGAT3 (monoacylglycerol O-acyltransferase 3)
- CD36 (CD36 molecule (CD36 blood group))
- APOA4 (apolipoprotein A4)
- PNLIPRP2 (pancreatic lipase related protein 2 (gene/pseudogene))
- LPL (lipoprotein lipase)
- CEL (carboxyl ester lipase)
- P4HB (prolyl 4-hydroxylase subunit beta)
- CPT2 (carnitine palmitoyltransferase 2)
- LIPC (lipase C, hepatic type)
- PNLIP (pancreatic lipase)
- CES1 (carboxylesterase 1)
- APOA1 (apolipoprotein A1)
- MOGAT1 (monoacylglycerol O-acyltransferase 1)
- MGLL (monoglyceride lipase)
- PNPLA4 (patatin like domain 4, phospholipase and triacylglycerol lipase)
- LIPG (lipase G, endothelial type)
